Organism: Homo sapiens
Source: miEAA, miRTarBase mature

microRNAs (55):
hsa-miR-1285-3p, hsa-miR-135a-5p, hsa-miR-135b-5p, hsa-miR-142-5p, hsa-miR-143-5p, hsa-miR-188-3p, hsa-miR-196a-3p, hsa-miR-214-5p, hsa-miR-24-3p, hsa-miR-3065-5p, hsa-miR-3187-5p, hsa-miR-340-5p, hsa-miR-3609, hsa-miR-3652, hsa-miR-4284, hsa-miR-4318, hsa-miR-4427, hsa-miR-4430, hsa-miR-4505, hsa-miR-4680-3p, hsa-miR-4762-3p, hsa-miR-4786-5p, hsa-miR-493-3p, hsa-miR-5187-3p, hsa-miR-5189-5p,
hsa-miR-520g-3p, hsa-miR-520h, hsa-miR-548ag, hsa-miR-548ah-5p, hsa-miR-548ai, hsa-miR-548ba, hsa-miR-5589-5p, hsa-miR-5590-3p, hsa-miR-5693, hsa-miR-570-5p, hsa-miR-5787, hsa-miR-6072, hsa-miR-612, hsa-miR-6499-3p, hsa-miR-6514-3p, hsa-miR-656-3p, hsa-miR-661, hsa-miR-6741-5p, hsa-miR-6776-5p, hsa-miR-6811-3p, hsa-miR-6842-3p, hsa-miR-6847-3p, hsa-miR-6849-3p, hsa-miR-6860, hsa-miR-6891-3p,
hsa-miR-769-5p, hsa-miR-8060, hsa-miR-8074, hsa-miR-889-5p, hsa-miR-939-3p

microRNA set: PEX2
